# intracellular phosphate ion homeostasis

Organism: Aspergillus nidulans FGSC A4
Source: Gene Ontology annotations
Aspect: biological process
Evidence codes: IBA biological aspect of ancestor; IEA electronic annotation; IGI genetic interaction; IMP mutant phenotype; IPI physical interaction

A homeostatic process involved in the maintenance of a steady state level of phosphate ions within a cell.

Genes annotated directly (3):
- ANIA_04733 (uncharacterized protein): involved in, IBA
- phoB (protein pho80): acts upstream of or within, IGI with AspGD:ASPL0000014541, AspGD:ASPL0000015511 PMID:15247298; IMP PMID:15247298; IPI with AspGD:ASPL0000014541 PMID:15247298
- ANIA_08271 (phosphate-sensing transcription factor PHO4): acts upstream of or within, IGI with AspGD:ASPL0000029392 PMID:15247298

Genes annotated directly: involved in, IEA (4):
- ANIA_00809 (DNA-directed RNA polymerase II core subunit RPO21)
- ANIA_05549 (putative MFS phospholipid transporter (Git1))
- ANIA_05797 (inositol polyphosphate kinase VIP1)
- ANIA_06251 (polyphosphatase DDP1)

Identifier: GO:0030643
Synonyms: cellular phosphate ion homeostasis; intracellular Pi homeostasis
Parent terms: is a phosphate ion homeostasis; is a intracellular chemical homeostasis
